Organism: Gallus gallus
Source: Gene Ontology annotations
Aspect: molecular function
Evidence codes: IBA biological aspect of ancestor; IEA electronic annotation

Genes annotated directly (1):
- CD74 (CD74 molecule): enables, IEA

Genes annotated directly: enables, IBA (12):
BLB2, P23068, MHCY2B2, DMB2, B2M, DMB1, BLB1, A0A8V0X9R3, DMA, MHCY2B7, MHCY2B1, CD4

GO term: MHC class II protein complex binding
Binding to a class II major histocompatibility complex.
Identifier: GO:0023026
Parent terms: is a MHC protein complex binding
Child terms with annotated genes: MHC class II protein binding, via antigen binding groove (1)
